Kinase: MAP2K6 (mitogen-activated protein kinase kinase 6)
Species: Homo sapiens
Database: KEA3, mentha library
Content: binding partners from mentha

Interacting proteins (29):
CST1 DUSP4 FBXO31 GADD45A GADD45B GADD45G LRRK2 MAP2K3 MAP2K4 MAP2K6 MAP3K4 MAP3K5 MAP3K7 MAPK1 MAPK12 MAPK14 MAPKAPK2 MLH1 PICK1 PKN1 PLCB2 PTEN RACK1 RELA SMAD7
TAOK2 TLR3 TRAF6 ZG16B
